Organism: Arabidopsis thaliana
Source: Gene Ontology annotations
Aspect: molecular function
Evidence codes: IBA biological aspect of ancestor; IEA electronic annotation

Genes annotated directly (4):
- AT4G17020 (transcription factor-like protein): enables, IEA
- AT5G58110: enables, IEA; IBA
- AT5G06410 (DNAJ heat shock N-terminal domain-containing protein): enables, IEA
- AT3G12050 (Aha1 domain-containing protein): enables, IEA; IBA

Genes annotated directly: enables, IBA (6):
AT2G35795 AT3G09700 AT5G03030 ATERDJ3B J2 J3

GO term: ATPase activator activity
Binds to and increases the activity of an ATP hydrolysis activity.
Identifier: GO:0001671
Synonyms: ATPase stimulator activity
Parent terms: is a molecular function activator activity
